# Negative Regulation of Signal Transduction by P53 Class Mediator (GO:1901797)

Organism: Homo sapiens
Source: Enrichr library GO Biological Process 2026
Set type: genes annotated to a Gene Ontology biological process
Resource: http://www.geneontology.org/

Genes (28):
- MIF (macrophage migration inhibitory factor)
- RAD54B (RAD54 homolog B)
- MDM2 (MDM2 proto-oncogene)
- CD44 (CD44 molecule (IN blood group))
- TWIST1 (twist family bHLH transcription factor 1)
- PRKN (parkin RBR E3 ubiquitin protein ligase)
- PSMD10 (proteasome 26S subunit, non-ATPase 10)
- TAF1 (TATA-box binding protein associated factor 1)
- MLXIPL (MLX interacting protein like)
- TAF3 (TATA-box binding protein associated factor 3)
- CD74 (CD74 molecule)
- ARMC10 (armadillo repeat containing 10)
- RFFL (ring finger and FYVE like domain containing E3 ubiquitin protein ligase)
- PPEF1 (protein phosphatase with EF-hand domain 1)
- KDM1A (lysine demethylase 1A)
- MORN3 (MORN repeat containing 3)
- AARS1 (alanyl-tRNA synthetase 1)
- MDM4 (MDM4 regulator of p53)
- RNF34 (ring finger protein 34)
- SNAI1 (snail family transcriptional repressor 1)
- SIRT1 (sirtuin 1)
- YJU2 (YJU2 splicing factor homolog)
- HAPSTR1 (HUWE1 associated protein modifying stress responses)
- DYRK1A (dual specificity tyrosine phosphorylation regulated kinase 1A)
- CSNK2A1 (casein kinase 2 alpha 1)
- SNAI2 (snail family transcriptional repressor 2)
- PTTG1IP (PTTG1 interacting protein)
- MARCHF7 (membrane associated ring-CH-type finger 7)
